Organism: Mus musculus (genes given as human orthologs)
Source: Harmonizome dataset Allen Brain Atlas Adult Mouse Brain Tissue Gene Expression Profiles
Set type: tissue
Association: gene-tissue associations by differential expression of gene across tissues
Measurement: gene expression by in situ hybridization

High expression (820):
UBQLN1 SMCO1 STK32A ASB14 ITGA6 NRAP IDE PCYT1B FASTKD1 MRPL4 TFR2 ATP5PO HCAR1 GORASP2 ZNF319 SLC25A12 MRPS15 TRDN CTSB GPR82 LIMS1 JUN CLCN6 ATR ZDHHC19
NCOA7 AMER1 TAPT1 ADGRG7 MSANTD3 PSMC1 EIF4E2 NRG4 LSM3 ASIC5 IRAK3 SEPTIN4 PWWP3B RPTN SLCO2B1 STK38L RNF157 PSMA5 ASPNAT SGCB AKAP12 BLTP3A SERINC3 RAB13 DIO1
UBE2N EDN3 PRUNE2 PAPPA SIAH3 APLP1 CUEDC2 TTC9C GSTM3 MGAT4B NCKIPSD CENPQ SLURP1 KLHDC7A IL4 SRMS CPTP LDAH S100A10 SBNO2 SPR MFN2 COG6 ESD LATS1
CASP14 TMEM43 ELOC FABP6 SART3 DNAJC21 CCDC182 RANBP1 CCDC92 KLHL26 CUL3 LIMK2 RBM6 FGF20 ANAPC2 CHRM2 RELB ARHGEF1 STUB1 CMAS SIAE KBTBD11 TDRP IMPA1 GEM
SNRNP48 FOXA3 GTF3C6 DCAF8 ZNF618 MRFAP1 CHODL ALLC HDLBP IL33 SLC15A5 DFFA FCHO2 MRPL54 PHOX2A FASTKD3 TICRR NDUFAF7 MBTPS2 SOX21 ZNF654 FBXO44 PHB1 DRG1 ADCYAP1R1
PGCKA1 MARCHF1 FSIP2 SH2D3C NDUFV1 FBXO31 PLAAT5 NT5C3A COL4A2 GTF3C5 PYROXD1 SLC20A1 TNFRSF21 SMPX STRIP1 MUL1 ACTG2 SUSD2 XIRP1 RPL28 VARS1 HAUS2 STAP1 COXFA4 HLA-A
CYP7A1 CADPS PGAM1 TTBK1 SAP30L ATP1A2 RYK MFAP3L MYBL2 AGAP1 PRRG1 EXOG LCORL LRSAM1 CCS PANX1 KCNJ14 CTIF SNN KGD4 GOLIM4 TIRAP KRT222 MRPS18B AQP11
RPP14 TUBA3E OR8D4 MED18 KNOP1 TAP1 CA2 LAMTOR1 PLA2G4A DYNC1LI2 HMOX2 PACRG ABCB9 IRF9 HDAC11 TCHP DNAJB14 AHNAK2 ERVFRD-1 SKP2 EIF3K MCAM GAS2L1 MAPRE3 SNX8
PARD6G OR13G1 ANO10 NMRK1 GLRX3 CRBN STX8 PAQR7 EPS15 NCS1 CLDN10 CBX8 CCDC184 BIN1 GABARAP CCDC186 RPP30 MRPS7 PELI3 AK3 NDC80 UCP3 COQ5 TTBK2 PRAF2
IRGM PGAP4 PDHB LAYN PCNX3 MTFR1L PIP4P1 FBRS MECOM TATDN1 NRBP1 MOG TPGS2 COL14A1 NACA APBB1 RDX SARM1 SMG8 AGMO PIP5KL1 EIF3J PARP16 ADPRH BBS2
PCYT1A CAVIN4 KCTD5 RND3 DQX1 RSAD1 APOBR ANKRD13D BORCS8 AKR1C3 SEC23A ANXA4 CAPZA3 ETNK1 FAM162A CYP1B1 ENSA TFB1M ZMPSTE24 RPL17 CCDC51 TBC1D2B RNF13 TNNT2 PSAPL1
EEF1E1 CD151 PPCS ZNF189 DDIT4 GADD45GIP1 SEZ6L2 MLEC TMA16 CREB3L3 LYPLA1 UBE2Q2 RSPO2 TRIM16 EHD3 SMIM12 ESPL1 MLANA LSM2 FGF9 DDX27 EGFL7 FOXR1 TRMU BCL2L14
YJU2B YTHDF1 TRIM31 IWS1 KLF7 SNX17 ADGRE1 TRIM42 ENDOD1 MMACHC KPLCE MID1 PDCD11 ATP6AP1 APOO SNX27 TNNI3K DDB2 PSMC2 RORC GPHB5 NOBOX TBC1D15 THRSP GSDME
LGALS1 ETHE1 CCT4 TTK PRELID3B NIPSNAP2 POLR3E SHKBP1 DRC2 ARL5A ACADL SCAPER C19orf47 IQSEC1 RSU1 ZNF296 ATOX1 RNF6 NSDHL ATG9A TSEN34 ZNF559-ZNF177 EID3 PRPF18 CDC50B
ADAM23 TIGD4 TRAF3 FDPS AOX1 WDR72 FKBP3 REEP1 CPAP KCNQ2 CUL5 CYB5R1 ANKLE1 S100A14 AP1G1 ZNF2 MIER2 MAP6 SLC18A3 METAP1 PGRMC2 ARL6IP6 ARHGAP35 STX12 ACSL6
QKI MSGN1 ZNF358 BEND3 PLSCR4 SLC7A14 USP21 TFAM PELI2 WDR76 LOC100505478 SEC11C OCM MCPH1 SLC38A12 CHPT1 TGFBR3 BMP6 SUMO1 MAP7 TUFM NUDT12 RBMS1 GINS4 CMTM5
PRND SYNC UBE3C SYT15 DIS3L POU2AF1 ATG7 ZNHIT1 GPC2 PPHLN1 ABLIM2 RNF135 COPB2 MYDGF IARS2 NLRP12 ZBTB24 ITPR3 ALKBH2 NR2C2AP DNAJA2 CCDC34 YARS1 COA4 KCNA10
CAPN3 GLRA4 TPRG1L ADAM19 GPR84 AGAP3 ACAD8 DHX34 WDR91 PUM3 CCDC97 CERS3 HSPH1 RAP2C CFAP97 BRS3 GRINA MTHFD2 NCR1 WNT10B COG7 DOCK11 HSPB1 CCDC22 UGGT1
CELA1 PGS1 ELMOD1 NAPEPLD SNRPD3 CAPN2 BCS1L F2RL3 PID1 FARS2 MAPK9 EAF2 CMC2 MYLK4 CD164L2 MFSD6L ATP5F1D ACLY CHCHD2 FSHB AMDHD2 IDH3G MSN ALKBH4 CIDEB
COPS7A MMP3 ZC3H11D FSD1 NOL6 DNAI7 LRRC14 MYBPHL SLC22A8 NXNL2 PITHD1 GOLT1B HSPD1 COL9A1 SLC1A7 PSMC6 CCM2 DDI2 ABCA7 NIT1 MEGF8 CCNO LNPEP TARS2 DDX24
AVPI1 GUCY1A2 FRMD4B UGCG AOC2 PPM1J PTCD2 SIRT2 NFE2L1 SUCLA2 KLHDC9 C8orf33 FAM216B TEX46 IDNK C8orf74 TMEM125 TREX1 RIC3 SLC16A12 DOCK8 WDR70 ATP5MJ KRT28 PLAC8
PACSIN2 STOML2 RBM38 RTN3 ITGA2 ELAVL1 UNC119 C2orf76 NCAPD2 CISD3 ENAH UQCR11 ABCA13 ZBTB18 NSG1 ELOF1 SAE1 HMX3 DTNBP1 FCGBP TMEM143 SPTLC3 CIBAR1 TC2N SMURF1
PHLDA1 CYBC1 EDN2 GBGT1 ZBTB49 DAD1 RPL23 ATP5PB ZYX ZCWPW1 USP54 SLAMF7 HMOX1 SLC6A9 LETM2 ASB13 TONSL ACBD3 BCL2L1 PIK3R3 THTPA CPEB1 KLK6 KIAA2013 PRELID3A
GRAP2 ZFAND2A GALC METTL21A PDGFB PAIP2B COPE GPHA2 INPP5F RTRAF FRMPD1 PLCE1 DYNC1H1 NAGLU PLEKHS1 NXPE3 NOX3 CAT ANO6 OGFOD3 HDAC10 OR4K1 ZNF518A RNF145 KRCC1
PRMT2IP EXOSC3 PIGZ CAV1 MKNK2 RHOT1 TMEM39A ZFP91 ERICH3 FLOT2 ISOC1 PNPT1 PTPN22 PPP1R13B PCBD2 UFC1 BFSP2 NINJ1 TAPBP DEGS1 CLASP1 UBL3 TAF1D LRRC73 HAL
MARCHF5 UBR7 GML RAPGEF6 LYPD4 TOPBP1 FZD9 SLC16A6 PAK2 LMOD2 PBRM1 TARM1 GHRH RWDD2B NSMAF TRPM7 ZC2HC1A CAB39 FN3K ANKAR FKBP14 PTOV1 TRIM24 TOMM22 EDA2R
ZNF263 CSGALNACT2 HCN2 C6orf136 CYTH2 CAST TAS2R38 CD55 FA2H CHP1 TRAPPC3 WDR18 TK1 ZNF623 RET HSPB8 ENTPD3 MOCS2 STAMBPL1 IZUMO1 MAG OLIG3 GTF3A SLC44A3 RINL
YIF1B GPR137 ENKD1 REL SHQ1 OXA1L FANCA EHHADH PHF2 SNAPIN MINAR1 PPP2R1A WDR89 RPL13A PPA1 MMP19 MOSPD1 GAB1 EPPK1 CMTM3 SRPRA WNT8B MYC KAT5 LRAT
PDC MICALL2 CCDC38 NDUFV2 ELP3 SHROOM1 MOK TSSK3 RPL3L FANCC TSPAN17 GLE1 PTP4A1 CYP2U1 RABGAP1 PACS2 TMEM50A BICD2 PPP2R3C RTN4IP1 TLR6 MBP CST9L RPS13 UBE4B
CCDC102A FMO3 GSTP1 MRPS2 SYPL1 EMC9 GHSR RPS6KA6 PIGF OAS1 HUNK RAP1GAP UBXN1 TULP1 RAB2B SLC9A8 DRAM2 TUBG2 PMP22 SEC31A TYW3 DBNL RPL12 CCSER2 DNAJC5B
SNURF SNX19 CCDC8 GSDMD TSC22D4 TMX3 SKAP1 SFRP1 TPD52L3 RFK DPP6 SLC30A9 NDUFAB1 PRAP1 CCR1 TPT1 HAX1 CLDN22 SIN3B TMEM25 MT-ND3 ACYP2 ATL3 CCR4 DBP
SLC5A7 OSBPL7 COL5A2 LAMTOR4 UQCRC1 RARRES1 RND1 CDC50A HMX1 ZFP3 SULT4A1 SCRN3 C1orf74 UFSP2 SPN ZFYVE19 ARHGAP15 PRXL2B ADAM9 LCN12 TBX15 MIEF1 SCAMP3 EFCAB11 DARS2
MAP4K5 STAB1 RBMX2 ANKFN1 SELENOO CRB2 PABPC4 HSPB2 FAM135B MOB3C POM121L2 MRE11 DDX52 SERPING1 TREX2 SRP68 REC8 KPNA7 RNF222 RGS7

Low expression (668):
OR4K2, CATSPERG, PNPLA1, CNFN, EGFR, CHD1, EEF2KMT, MPP3, FRAT2, SYT10, PITX2, CCND2, ANKRD60, EXOC3L4, NEMP2, THBS4, KIF16B, NECAP2, ST14, UGT2B7, RPL10, SFXN1, FRMPD2, PLCG1, SLC60A1,
CIMIP5, GTSF1, DDX5, RS1, C16orf96, CAMK2A, SRD5A2, MYO3A, SEMA4C, GRTP1, PRKG1, GRB7, UQCC4, BAHCC1, VEGFA, CCIN, ITLN1, GDPD4, ACO1, SVBP, TNC, PCDHGA7, CTNND1, GLIPR1L2, FGF2,
PIM1, POLR2D, SLC22A14, KLK12, MYO1H, ANPEP, ETFBKMT, CSTF3, ZP1, DHTKD1, PGPEP1, EOMES, CD300LB, SPATA25, IFNA4, MOV10, ESM1, HSD17B6, HSPA1L, C11orf58, NXPH3, SYT1, OR1B1, S1PR3, SYNE2,
MTARC2, EFNA2, DSC3, LIPN, KLHL3, SAP130, MYO1B, MARVELD1, TRPV4, CDH19, PCDHA6, ZNF428, PRRG3, EDNRA, DPYS, LPCAT3, GDPD2, METAP2, CPB2, HAS2, RBM39, GDF6, FHIP1B, TVP23B, CPSF7,
ZNF551, PER1, SOBP, QPCTL, SCRN1, ZIC1, ELK3, DIS3L2, TMEM91, PCIF1, H2AZ2, SSTR1, SYNPR, SEMA3F, CD300LD, THOC1, S100A8, POU5F2, CHN2, LHFPL2, TRANK1, CD200R1L, GSC2, AQP7, ALDOB,
SDR16C5, CDH15, MANSC1, EFHB, UBTF, SRGAP1, ZFYVE27, BARHL2, EIF4EBP1, ZNF316, FOXJ2, IL18R1, TTYH1, DKC1, UCP1, DDAH1, GRIK3, FER1L5, HOXA6, SLC38A5, MNX1, UQCC6, RFX4, SNAI2, OR1Q1,
TOB1, SNX15, CXADR, PTPRA, RHOBTB1, FABP4, CD38, C8G, SPHKAP, ZNF292, OR11L1, SOX8, CFAP410, RPP25L, GASK1B, AP3M2, LRATD2, DUSP3, NECTIN3, PITPNM2, USP7, CECR2, PTPN7, TCOF1, SPAG5,
ECHDC1, SLC37A1, ASRGL1, NINJ2, DUSP9, SYNE1, EFNB1, NTSR2, GPR146, TMC8, HMG20A, OPCML, SIK2, EMILIN1, SLC39A4, ACSS1, ENOPH1, PBX2, RPH3AL, CCDC59, LONRF3, IL17B, METTL13, RAB43, RASSF10,
SLC17A9, UCN, RHPN2, FKBP15, HPDL, PSD2, ARF1, SLC66A2, METTL2A, PDE5A, AKAP7, RPL21, IRF5, PTH1R, PLEC, ACIN1, SLMAP, SUCLG2, SEPTIN5, ZNF280B, SERPINA9, GLMN, CALB1, ARG2, FBXO4,
GATA2, FBXL14, TNRC6B, HACD2, HTR5A, HR, DUSP18, CRX, CLIP2, TFCP2L1, CENPB, GMIP, SCN2A, FKBP10, PRRC2C, GABRD, SASH1, EPS8L2, ANO1, PCDHA4, HLF, ARRB2, MAP10, CYBA, ACYP1,
KCNK10, PIGN, RPS27L, HIC1, ARHGEF26, SYT16, POLE, ZNF616, OTUB2, TIFAB, SLC13A5, ARHGAP27, PSMD4, DLG1, NOC4L, KCNF1, C1orf185, PER2, CCNT1, ZMYM4, SEC61A1, TENT4B, AP1S2, SERGEF, EMX2,
CIRSR, PARVB, AIDA, SLC36A2, PRKCE, FOS, ARNT, PKDREJ, SRSF2, CYP21A2, KRTAP13-2, RUNX2, HMGN1, CRELD2, PPT1, INTS8, SDCCAG8, NUDT2, PDXP, GJC1, NPY, ST8SIA2, RGL1, SLC22A6, PPAT,
P2RX7, HACL2, SLC7A11, IL4R, MERTK, TUB, PCDHGA8, SLC46A3, GABRP, ZNF239, CNTN3, ARSB, SWSAP1, ATAD5, EIF2AK2, CST5, PCDHGA1, NCKAP5, RPN1, DLX4, USP10, CLEC4G, MAP3K5, CDK19, TBCE,
MYT1L, BCLAF1, POU3F2, TBCK, ABHD12B, SCAI, PCDHGB6, CLDN19, HOXA3, CBR4, CHRNB2, CAMK2B, AJAP1, PHC1, FAM20A, PPM1M, PRSS57, CNOT3, ETV5, LRRC32, LRRK2, RAP1B, SAPCD2, MARCHF7, ZFP57,
ITGA11, HOXB8, KANSL1, SPG21, ANKRD45, ZFP64, NCF2, VSIR, LOXL2, ZBTB34, GRIK1, NFKB1, ANKK1, UGGT2, BCAR3, CDK1, OR8I2, SMC3, CD300A, TJP1, SPIB, NR0B1, PPIC, SCN5A, NKTR,
CDH12, NECTIN1, NEUROD6, ELFN2, TPRKB, MUC15, PGLS, APH1B, SERPINB4, MCUR1, ZNF569, MYH3, KRABD3, SPTBN1, LANCL1, AGBL5, FZD5, FXYD5, MISP, ZNF664, SRPX, IL10RB, SLC25A18, SMNDC1, DLL4,
UNC13B, MAP3K2, RTN4R, UGT1A4, DUSP29, NFIX, IPO9, TCTN2, CCDC27, LRRC19, THRAP3, CPPED1, CCR2, KCNU1, SMARCA1, DGAT2, DKK1, PAOX, ZKSCAN5, CEP15, DNAAF3, HNRNPC, LAS1L, CUTC, SPINDOC,
SLC15A1, LGALSL, NCAPH, SCN3A, CD2AP, KRT79, PLAGL1, MMD, MLF2, FAM89A, CCNT2, RXRG, SHMT2, SAP18, SLC6A14, PDIA5, NHERF4, SLC25A38, OPHN1, ZNF12, DCPS, CCNB3, ALOX15, PCDHGA10, HPS1,
ALPL, CPSF6, ALOX12B, ZMYM5, CMIP, ARSI, AK4, ATP4B, PCDHA3, EBF1, TMEM164, SLC2A10, ABHD13, PIBF1, TWIST2, ASTL, CCT2, NTM, FOXH1, SBF2, LZIC, PCDHGA5, PPT2, CBFA2T2, NCOR1,
ZNF512B, CTSG, TMEM179B, CHIT1, MTCL1, FCSK, VAMP8, PLK2, KIF4A, LRWD1, OR5AR1, CYB5B, EMP1, LMO4, SNAPC3, USHBP1, SLC17A8, ETV2, ZER1, GATC, PHIP, ZFYVE21, ZMIZ2, RXFP3, OTUD6A,
C11orf68, RGS12, TMEM138, TIAM2, USF1, PCP4, PDLIM4, KCTD17, SLC47A1, HNRNPH3, KCNJ4, SENP3, SCHIP1, ZBTB17, FNDC9, FZD3, MTG2, CASQ1, ITIH4, PPP3CB, TCF4, IL38, SLC39A11, CDK12, CASD1,
ZNF606, CLPSL2, ANKRD17, SUSD6, SEPHS2, SLC27A1, SLC39A8, H2AC15, DOCK2, WDR33, RSPH4A, TRAM1L1, CHRDL1, ESPNL, DNAH5, PTHLH, CHST11, AQP2, FBXL3, LRP6, KCNIP3, CTNNB1, PRPF6, LYZL1, PAX3,
CXCL12, NHLRC3, CELF2, DAPK1, JMJD1C, EPB41L4B, OPN3, CYP2C9, CD44, GPI, EPOR, RAB17, MAFF, FBXO48, GANAB, PLEKHG6, NPY1R, EXD2, IER3IP1, TSPAN14, PPAN, PNLIPRP2, HSD11B1, HPRT1, BHLHE40,
PRDM1, OPRD1, DLG3, SHISA7, MRI1, COL4A3, LRRN2, EFCAB5, ZMYND11, SSPN, TEX55, ZNF697, MGAT5B, MYO7A, MESP1, NMD3, SETD2, NAT8B, IKZF1, ADAM12, E2F5, CIRBP, COBLL1, UBE2I, HSF5,
CTDSP1, WDR13, RBM14, BST1, SNX13, PPIA, ZNF593, ZMYM6, POLD1, PNLIP, NARF, BOP1, DMRTB1, DOK2, SCYL3, PDZD11, MYCL, SHTN1, UGT2A1, EIF4A1, PRDM6, CTDSP2, CHRNA9, PEX2, EYA1,
CTNNA2, SPAG16, ARHGAP45, NWD1, LTAP1, TMEM121B, RNF114, PFKP, SAMD8, SPAG9, MPV17L2, SDK2, SLC71A2, VGLL1, PIK3R5, ERO1B, CYTIP, AQP3, PTGS1, DSCAML1, GPRC5C, FIGLA, CTSF, ARHGAP4, ARGLU1,
GLDC, ZRANB1, OPTC, CISH, ACTRT3, RNF24, DHRS4, SRSF6, LINGO3, HPCAL4, KMT5B, DNHD1, FGD1, ZSCAN26, PTPN2, MEIOC, SCUBE2, NCOA5

Gene list: mantle zone of r6BL
